Relations of Homo sapiens MLLT3 in curated interaction databases, through Pathway Commons

MLLT3 interacts with ACACA (BioGRID) [PMID 20431927]; AFF1 (IntAct/DIP/BioGRID/HPRD) [PMID 14603337, 20431927, 20854876, 21030982, 21729782, 21896721 and 1 more]; AFF3 (BioGRID) [PMID 20431927, 20854876]; AFF4 (IntAct/BioGRID) [PMID 20153263, 20431927, 20854876, 21729782, 21873227, 22094252 and 1 more]; ALKBH4 (IntAct/BioGRID) [PMID 23145062, 32296183]; APP (BioGRID) [PMID 21832049]; APPBP2 (IntAct/BioGRID/HPRD) [PMID 16189514, 32296183]; ARGLU1 (IntAct) [PMID 30698747]; ARRB2 (IntAct/BioGRID) [PMID 28514442, 33961781]; BCOR (IntAct/DIP/BioGRID/HPRD) [PMID 12776190, 20431927, 20854876, 23260655, 27505670]; BPIFB1 (IntAct/BioGRID) [PMID 28514442, 33961781]; CAMKV (IntAct/BioGRID) [PMID 28514442, 33961781]; CBX8 (IntAct/DIP/HPRD) [PMID 11313972, 22094252, 23260655]; CCAR2 (BioGRID) [PMID 32152128]; CCNT1 (IntAct/DIP/BioGRID) [PMID 20431927, 20541477, 20854876, 21729782, 22094252, 26659056]; CCNT2 (IntAct/BioGRID) [PMID 20854876, 21729782]; CDC73 (IntAct/DIP) [PMID 20541477, 26659056]; CDK6 (IntAct/BioGRID) [PMID 22094256]; CDK9 (IntAct/DIP/BioGRID) [PMID 20431927, 20854876, 21729782, 21873227, 22094252, 23455922 and 8 more]; CEP89 (BioGRID) [PMID 33961781]; CHD4 (BioGRID) [PMID 21555454]; COIL (BioGRID) [PMID 34079125]; CREB3L3 (BioGRID) [PMID 33961781]; CT45A5 (BioGRID) [PMID 33961781]; CTR9 (IntAct) [PMID 20541477].
MLLT3 interacts with DAXX (BioGRID) [PMID 33961781]; DENND2D (IntAct/BioGRID) [PMID 26186194, 28514442, 33961781]; DOT1L (IntAct/DIP/BioGRID) [PMID 16636056, 17332896, 20153263, 20203130, 20431927, 20854876 and 6 more]; DYRK1A (BioGRID) [PMID 31024071]; EAF1 (IntAct/BioGRID) [PMID 20431927, 21729782, 26186194, 28514442, 33961781]; EDA (IntAct/BioGRID) [PMID 26186194, 28514442, 33961781]; EEF1A1 (IntAct/BioGRID/HPRD) [PMID 16169070]; EEF2 (BioGRID) [PMID 20431927]; ELL (IntAct/BioGRID) [PMID 20431927, 20854876, 21729782, 32152128, 36036574]; ELL2 (IntAct/BioGRID) [PMID 21729782, 21873227, 25417107, 26496610]; ELL3 (IntAct/BioGRID) [PMID 20431927, 21729782, 26186194, 28514442, 33961781]; EPB41L1 (BioGRID) [PMID 33961781]; EPB41L2 (IntAct/BioGRID) [PMID 28514442, 33961781]; EPB41L3 (IntAct/BioGRID) [PMID 24366813, 33961781]; EPB41L5 (IntAct/BioGRID) [PMID 28514442, 33961781]; EXOSC3 (IntAct/BioGRID) [PMID 26186194, 28514442, 33961781]; FAM9A (IntAct/BioGRID) [PMID 26186194, 28514442, 32296183, 33961781]; FGF11 (BioGRID) [PMID 33961781]; FGF12 (BioGRID) [PMID 33961781]; H3-3A (BioGRID) [PMID 25417107]; H3-3B (BioGRID) [PMID 25417107]; H3C1 (BioGRID) [PMID 30385749]; H3C10 (BioGRID) [PMID 30385749]; H3C11 (BioGRID) [PMID 30385749]; H3C12 (BioGRID) [PMID 30385749].
MLLT3 interacts with H3C2 (BioGRID) [PMID 30385749]; H3C3 (BioGRID) [PMID 30385749]; H3C4 (BioGRID) [PMID 30385749]; H3C6 (BioGRID) [PMID 30385749]; H3C7 (BioGRID) [PMID 30385749]; H3C8 (BioGRID) [PMID 30385749]; HSP90B1 (BioGRID) [PMID 20159978]; KCNE3 (BioGRID) [PMID 33961781]; KMT2A (BioGRID) [PMID 20854876, 21896721]; LEO1 (IntAct) [PMID 20541477]; LRIF1 (BioGRID/HPRD) [PMID 16169070]; LRRK2 (IntAct/BioGRID) [PMID 24510904]; MCM6 (IntAct/BioGRID/HPRD) [PMID 16189514]; MDK (IntAct/BioGRID) [PMID 28514442, 33961781]; MED26 (IntAct/BioGRID) [PMID 21729782]; MIIP (IntAct/BioGRID) [PMID 32296183, 33961781]; MLLT1 (IntAct/BioGRID) [PMID 20203130, 20431927, 20854876, 21729782, 21873227, 33961781]; MLLT10 (IntAct/BioGRID) [PMID 20203130, 20854876]; MLLT6 (IntAct/BioGRID) [PMID 20203130, 28514442, 33961781]; NDUFAF4 (BioGRID) [PMID 33961781]; NIPBL (BioGRID) [PMID 20431927]; NRIP1 (IntAct) [PMID 35914814]; PAF1 (IntAct/BioGRID) [PMID 20541477, 21873227]; PAX5 (IntAct) [PMID 24735925]; PCGF1 (IntAct/BioGRID) [PMID 20431927, 27505670].
MLLT3 interacts with PES1 (IntAct/BioGRID) [PMID 28514442, 33961781]; PIP4K2A (IntAct/BioGRID) [PMID 28514442, 33961781]; PLCD3 (BioGRID) [PMID 33961781]; PLCD4 (BioGRID) [PMID 33961781]; PTN (IntAct/BioGRID/HPRD) [PMID 16169070]; RASA2 (BioGRID) [PMID 33961781]; RBM48 (IntAct/BioGRID/HPRD) [PMID 16169070]; RIF1 (IntAct) [PMID 16169070]; RNF151 (BioGRID) [PMID 33961781]; RNF2 (IntAct/BioGRID) [PMID 20854876, 22094252]; SGK1 (BioGRID) [PMID 17332896]; SIRT1 (BioGRID) [PMID 20431927]; SKIC8 (IntAct) [PMID 20541477]; SKP1 (IntAct/BioGRID) [PMID 20203130]; SMOC1 (BioGRID) [PMID 33961781]; SNX24 (IntAct/BioGRID) [PMID 28514442, 33961781]; SULF2 (BioGRID) [PMID 33961781]; SYT2 (BioGRID) [PMID 33961781]; TRRAP (IntAct) [PMID 20203130]; TULP3 (BioGRID) [PMID 33187986]; VAX1 (IntAct/BioGRID) [PMID 32296183]; VIRMA (BioGRID) [PMID 29507755]; XPO1 (BioGRID) [PMID 26673895]; ZNF572 (IntAct/BioGRID) [PMID 32296183].
MLLT3 is in a complex with AFF1 (CORUM) [PMID 20159561]; AFF4 (CORUM) [PMID 20159561]; CCNT1 (CORUM) [PMID 20159561]; CCNT2 (CORUM) [PMID 20159561]; CDK9 (CORUM) [PMID 20159561]; EAF1 (CORUM) [PMID 20159561]; ELL (CORUM) [PMID 20159561]; ELL2 (CORUM) [PMID 20159561]; ELL3 (CORUM) [PMID 20159561]; MLLT1 (CORUM) [PMID 20159561].